Organism: Rattus norvegicus
Source: Reactome, Enrichment Map gene sets
Note: members projected from human orthologs

Genes (2102):
Rock1, Ranbp2, Calca, Nuf2, Smpd3, Iqgap3, Rhoq, Ptpn18, Nck1, Omg, Pak2, Traf6, Dgkq, Gfra3, Amotl2, Tnks2, Atp6v1g3, Ubb, Uaca, Fzd5, Grk3, Rhot2, Cdc42, Tgfb3, Ccr1l1,
Gnal, P2ry1, Slc38a9, Chrm2, Ppbp, Cpsf7, Itgb8, Sack1b, Grpr, Polr2a, Pard6b, Arhgef6, Igf1r, Cmklr1, Lpar5, Baiap2l2, Arpc4, Sec13, Ski, Cdc14b, Hras, Rxrb, Gpr65, Pdha2, Prkci,
Atp6v1g2, Gnrh1, Mapk13, Amotl1, Phlpp1, Ddx39b, Ift88, Cenpn, Plxna1, Dlg5, Gtf2a1, Kat5, Sox9, Kalrn, Sptbn4, Nup160, Capzb, Pik3r2, Met, Ubxn11, Yy1, Smad4, Slitrk5, Mc1r, Dock2,
Pkn2, Nsfl1c, Csf2, Ppy, Syk, Sh3bp1, Rgs2, Ppp2ca, Sfpq, Tert, Nf2, Clta, Ift52, Thbs2, Evl, Cul5, Ramp2, Prkcq, Zwint, Ppp1r12b, Rhog, Fnta, Arhgap42, Pea15, Ube2m,
Adgre5, Prkcb, Ywhab, Inhba, Avpr1a, Adcy9, Dagla, Tgfa, Gnb3, Rac1, Arhgdig, Prc1, Psmc3, Flot1, Evc2, Hgs, S100a8, Spp1, Ppp5c, Tgfbr3, Ktn1, Ptpn13, Rgs3, Pthlh, Syde1,
Gcgr, Sox17, Cnr1, Fnbp1, Trim33, Apln, Ntf4, Epo, Gpr143, Git2, Tacr1, Cenpi, Kdm1a, Dll1, Prok2, Cckbr, Fes, Ywhae, Atp6v0e2, Hbegf, Acbd5, Sgk1, Pth2r, Egfr, Brs3,
Ackr2, Rspo2, Plcb4, Dlg2, Zdhhc9, Nckipsd, Fgfr4, Lmnb1, Sptb, Ophn1, Prokr2, Psmd1, Wnt5a, Gpr17, Psmd8, P2ry6, Grb7, Usp17l8, Axin2, Plekhg3, Trio, Flt4, Rgs12, Sh2d2a, Pfn2,
Kel, Ghrh, Psma3, Arhgef3, Greb1, Rhod, Rho, Pde4b, Ptafr, Cdk5, Ncbp2, Nox3, Ccr7, Adrm1, Psmd12, Uts2b, Arhgef39, Plekhg1, Scrib, Fgf22, Htr2c, Col4a3, Ddrgk1, Lamtor5, Fgd1,
Gnaz, Xiap, Ucn2, Cbfb, Ift140, Sox4, Arrb2, Fas, Ap2a2, Opn1mw, Tex2, Ctbp2, Ikbke, Mmp16, Cct7, Psma7, Bad, Rab9b, Chrm5, Nsmaf, Arhgap20, Pxn, Sh3rf1, Cflar, Arhgef33,
Ndufa5, Sox3, Rxfp3, Hmox2, Atp6v1a, Rhpn1, Tnks, Kif2b, Ccnd1, Zfp512b, Disp2, Amh, Rps6kb1, Prkaa1, Stat1, Srf, Hdac2, Mta2, Htr4, Ramp1, Nisch, Rab9a, Arhgap1, Rln1, Eif4g1,
Tiam1, Mrtfa, Adgre1, Cd55, Npw, Ralgds, Rbmx, Drd3, Polr2g, Mapkapk3, Ece2, Tmem87a, Cxcl13, Rack1, Trpc7, Phb1, Il33, Cab39, F2r, Kng1, Gpsm3, Adra2b, Cenpc, Cxcl10, Nudc,
Arap3, Pla2g4a, Kat2b, Actn2, Tle2, Polr2b, Ccnk, Calcb, Xcl1, Men1, Pygo1, H2bc12, Gnb4, Il1rap, Armcx3, Bcr, Pde6b, Itsn2, Ntsr1, Ntf3, Sox13, Ptk2b, Rasa1, Arl2, Rap1b,
Slc4a7, Pth1r, Gps2, Rgsl1, Fst, Tsc2, H3f3b, Oprm1, Btrc, Sox2, Nps, Plcb2, Sptbn5, Rbck1, Rock2, Akap13, Casp9, Gab1, Dll4, Skil, Ednrb, Tcf7l2, Efhd2, Cops4, Dvl3,
Birc2, Tbxa2r, Tas2r119, Cdca8, Npy4r, Dnajb1, Ofd1, Chn2, Chd4, Arpc5, Ryk, Dusp10, Rnf41, Smad3, Bex3, Emd, Gfra1, Mapkapk5, Camk4, Rhoa, Mad1l1, Plxnd1, Pf4, Rasgrp4, Ykt6,
Sstr2, Grm2, Akr1c1, Runx1, Zw10, Gdf2, Nr1h2, Usp2, Cdc42bpa, Inhbb, Gphb5, Mkrn1, Hist1h2bc, Trhr, Ltbp4, Fzd8, Hdac1, Foxa1, Mst1, Rasa2, Pdha1l1, Arhgef15, Ide, Tbp, Lamtor1,
Fgfbp3, F2rl3, Trh, Ruvbl1, S1pr1, Mc2r, Ffar2, Fam91a1, Ralbp1, Bcar1, Fgf10, Fgd2, Stard13, Pde10a, Tas2r13, Itgav, Arhgef16, Smarca4, Wwox, Tab3, Ubbl1, Prkab2, Timp1, Dgkz, Camk2d,
Flrt1, Epsti1, Gfra4, Mlst8, P2ry14, Ccl6, Il5, Lpar6, Arap1, Atf1, Gna13, Tas2r144, Ube2d2, Arhgef38, Mmp14, Hgf, Adora1, Hcrt, Steap3, Arhgef7, Arhgef5, Cdc42bpb, Dsp, Tnfrsf1a, Adra1d,
Xk, Arpc3, Vma22, Prkca, Irs1, Tsc1, Ar, Gng7, Psmb3, Ccl12, Taok3, Nckap1, Dusp1, Grm7, Ccl25, ENSRNOG00000064803, Mks1, Ska2, Ltb4r, Pde3a, Lrrk2, Notum, Abhd6, Crhr2, Actc1,
Nr1h3, Rasgrp3, Elmo1, Adcy6, Vegfd, Mtnr1b, Ncf1, Cavin1, Dst, Cab39l, Gfra2, Rgs7, Evc, Itga2b, Ccr8, Gna12, Slk, Psma4, Usp8, Cenpu, Crk, Erlec1, Pik3r1, Actr3, Wnt4,
Dock5, Fadd, Stmn2, Tmed5, Nr4a1, Notch4, Ccnd3, Noxo1, Nmbr, Rapgef2, Gcg, Edn2, Fam169a, Psma2, Cx3cl1, Stam2, Rasal1, Itgb1, Rce1, Sstr5, Rnf31, Mfn1, Ppp1r12a, Akt1s1, Pdyn,
LOC147996909, Spc25, Pdgfrb, Adcyap1, Ptgdr2, Camkk2, Fgf20, Kif18a, Dgkg, Glp1r, Sphk1, Trpc3, Mcam, Sos2, Prkch, Btk, Rnf43, Depdc1b, Dgkh, Dhh, Ripk2, Arhgef1, Uts2r, Gpr4, Khdrbs1,
Ccl4, Psmb1, Dlat, Rhou, Nrp1, Sstr1, Irak4, Rnd3, Pkp4, Myd88, Wasf1, E2f5, Crebbp, Pde5a, Ntrk2, Rras2, Prkag2, Foxo4, Nhs, Ccr3, Sppl2b, Arhgef10, Esr1, Cdc20, Grm6,
Cdc14a, Hrh1, Swap70, Lbr, Diaph3, Arhgap28, Il1rl1, Kntc1, Axin1, Dhrs3, Cdkn1a, Mmp9, Aamp, Dbt, Git1, Cck, H2aj, Psmb7, Ccl9, Gpr132, Ccl20, Rxrg, Adh1c, Pde11a, Otud7b,
Fermt2, Gngt1, Ska1, Prkce, Ptgfr, Lpar4, Gabbr2, Rxra, Iqgap2, Taar3, AABR07032856.1, Wdr35, Lin7b, Ffar3, Crabp1, Frat2, H3c15, Sst, Fga, Grm1, Gna14, Sdr16c5, Thbs3, Akt3, Atp6v1c2,
Ltbp2, Birc5, Shh, Pml, Crabp2, Lrp6, Il2ra, Elmo2, Rnd1, Polr2c, Frk, P2ry2, Kremen2, Pde7b, Rgs5, Arhgap26, Prokr1, Bmp10, Cenpp, Pdgfa, Ccl5, Wdr11, Ptgdr, Hrh2, Akt2,
Calm3, Stub1, Dsn1, Mc5r, Agtr1, Ccl3, Col4a1, Usp17l, Amer1, Igf1, Agt, Fzd6, Adcy4, Cxcr6, Nfatc1, Rangap1, Obscn, Kiss1r, Tas2r7, Spc24, Intu, Ralgapa1, Cpd, Pdpk1, Mmp7,
Sh3gl2, Wnt10a, Wnt7b, Smo, Ppp1cb, Ramp3, Ihh, Matk, Tas2r106, Sppl2a, Ppp2r5d, Jup, Arhgap30, Pip4k2a, Stip1, Arhgef17, Ptpn7, Gpr37, Pde1b, Lat, Gja1, Fzd4, Hgfac, Rnd2, Tbl1xr1,
S1pr4, Arhgef11, Csnk1e, Pak3, Sost, Ybx1, Rasal2, Fgf16, Tiam2, Htr6, Psen2, Sox6, Vangl1, P2ry12, Tmed2, Tfrc, Nrp2, Dync1li1, Derl2, Ppp2r1a, Myo9a, Rgr, Fmnl3, Itga5, Lman1,
Irs2, Kif2a, Braf, Eps15, Cpne8, Pik3r3, Fgf17, Tnk2, Itga3, Gpr183, Prkab1, Camkk1, Optn, Epn1, Thbs1, Sall4, Mdk, Cit, Pten, Vps35, Mpp7, Arhgap31, Pak5, C3ar1, Zdhhc21,
Ywhaq, C5, Actr2, Ptbp1, Psmb6, Cysltr1, Camk2a, Abca1, Ap2a1, Gpbar1, Smad9, Nup37, Cenpo, Stat3, Frs3, Tnfsf10, Ltbp1, Hspe1, Plat, Bcl9l, C1qbp, Plppr5, Hcrtr2, Trib3, Jak2,
Prok1, Sav1, Wnt3a, Ube2d1, Rnf111, Arhgap4, Kl, Hif1a, Nr5a2, Icmt, Rbx1, Mapk12, Tcirg1, Itgb3bp, Itch, Klb, Rasgrf2, Sel1l, Ywhag, B9d2, Mapk1, Fkbp1a, Rhof, Limk1, Carm1,
Rps6ka3, Jak3, Egf, Rps6ka5, Lypla1, Ptger2, Ppp2r5a, Psmd6, Ankfy1, Brk1, Cby1, Rdh14, Ndel1, Chrm4, Tulp3, Ptprf, Pld1, Dusp9, Cdk4, Gnb1, C5ar1, Farp1, Spry2, Daglb, Adcy10,
Iqgap1, Glp2r, Nefl, Cdk1, Arhgap15, Pkn1, Abl1, Polr2i, Arhgef26, Dact1, Amot, Ccr9, Gtf2f1, Actb, Tac3, Npff, Fgf6, Rarg, Atp6v1e1, E2f4, Abhd12, Cenpl, Taar8c, Pde3b, Dlc1,
Npffr1, Pde8b, Il17rd, Tagap, Icos, Kif3a, Flrt2, Axl, Gnat1, Tradd, Tfdp2, Grk6, Ereg, Angpt1, Abcd3, Adora3, Wdr6, Rgs19, Ror2, Adra2c, Wnt16, Gopc, Tab1, Gpsm2, Ctsd,
Npbwr1, H2ac18, Trrap, Hsp90aa1, Epor, Akap12, Dusp7, Vps26a, Crhbp, Dync2h1, Lrrc7, Atp6v0a4, Arpc1a, Spint2, Gng12, Ikbkg, Peak1, Pip5k1a, Cxcl3, Kif7, Tshb, Dusp5, Ppp2r5b, Dsg2, Camk2g,
Col4a5, Mc4r, Fstl3, Flna, Mapk3, Galnt3, Dock7, Wnt2, Arhgef37, Gabbr1, Ghrhr, P4hb, Tgfb2, Plppr1, Dsg1, Bcl2l11, Mylk, Emc3, Rheb, Khdrbs3, Pik3ca, Gata3, Adra2a, Polr2d, Grb10,
Rcc2, Grm4, Cenpt, Mapk11, Fer, Cyfip2, Arhgap33, Epha2, Ppp3r1, Itpr3, Adora2a, Fgfr3, Cxcl9, Ulk1, Tle1, Baiap2, Cops2, Lck, Golga2, Hist1h2bq, Galr1, Spata2, Smad7, Mcf2l, Hspb1,
Pag1, Ift172, Flt1, Plk1, Ncf4, Ncbp1, Esyt1, Chd8, S1pr2, Arhgef12, Ndc80, Tor1aip1, Shoc2, Diaph1, Ptpn1, Letm1, Rarb, Rnf146, Abl2, Xcr1, Oprk1, Nts, Cdc73, Usp34, Tac1,
Clip1, Gpr55, Rtn4, Nup85, Lpar1, Ddx5, Os9, Wnt9a, Sct, Oxt, Bmpr1b, Akr1c2, Chrm1, Arpc1b, Wnt3, Stard8, Opn1sw, Tnfaip3, Zwilch, Gprc6a, Dusp8, Pip4k2c, Qrfprl, Shmt2, Pgr,
Wwp1, Scfd1, C5ar2, Ranbp10, Mta1, Dnal4, Arl13b, Taar6, Hpn, Snx3, Uhmk1, Spen, Pcp2, Mta3, Vamp3, Ccnt1, Kitlg, Adcy8, Vav2, Abhd17c, Stk11, Pgrmc2, Tmem59, Adrb3, Tnfaip1,
Them4, Sptbn1, Cxcl2, Prkacb, Lgr6, Irak1, Nup107, Syngap1, Cenpk, Dgkk, Tra2b, Dync1i1, Tshr, P2ry10, Cxcr4, Ncstn, Ect2, Casp8, Usp13, Plekhg5, Tle4, Gpc5, Fstl1, Mbd3, Mknk1,
Ece1, Gnai3, Opn4, Mapk14, Pth, Rasal3, Arap2, Rhoh, Spta1, Gper1, Prag1, Qrfp, Atp6v1e2, Zdhhc7, Dab2ip, Cyba, Fgf23, Bdnf, Atp6v0a1, Arhgef25, Arhgap19, Rasa3, Gipr, Taok1, Pde1c,
Cxcr1, Grp, Dusp4, Pmf1, Bub1b, Vegfc, Akt1, Ckb, Aplnr, Ptk2, Dgki, Adh4, Eif4e, Sqstm1, P2ry13, Jag1, Gnat3, Wdr19, Adm, Dusp16, Gtf2f2, Adcy7, Spred2, Tle3, Psmc2,
Gng4, Bag4, Clasp2, Foxo1, Aaas, Tec, Def6, Fpr2l3, Tas2r135, Cdc42ep4, Eef2k, Rps6, Cd80, Shc2, Otud1, Nmb, Pde8a, Kidins220, Usp21, Tuba1b, Eif4ebp1, Btc, Fyn, Gfod1, Grk2,
Mdm2, Fzd3, Srgap3, Araf, Wnt8b, Cct6a, Rspo3, Acvr1c, Nde1, Sstr4, Ccl19, Als2, Mob1a, Ripk1, Ednra, Htr1a, Atp6v1b2, Fpr1, Gast, Cxcr2, Fgd5, Wnt6, Kif5b, Ptprz1, Lamtor3,
Nedd4l, Pik3cd, Csk, Oxgr1, Nrg3, Cav1, Ctnnd1, Yap1, Dgke, Edn1, Apbb1ip, Mmp3, Etv4, Muc20, Pak1, Ptger1, Ccl17, Cysltr2, Cltb, Chuk, Acvr2b, Ppm1a, Parp1, Gnai2, Prkar1a,
Pnoc, Tgfb1, Dock6, Oxtr, Pde7a, Grm5, Tbl1x, Vrk3, Dock8, Rgs13, LOC120098305, Kdr, Txnl1, Ep300, Areg, Sufu, Baiap2l1, Mapk6, Pcsk5, Ube2l3, Hnrnpa1, Yes1, Apc, Cdon, Dvl2,
Ncoa3, Rgs18, Gna15, Tas1r1, Rasgrf1, Calcrl, Traf2, Cxcl16, Ins1, Psmd14, Casp3, Psen1, Bub1, Ywhaz, Shb, Dgka, Arhgap10, Il3, Dusp2, Ccne1, Ccr4, Chrdl1, Cd19, Arhgef28, Arhgap32,
Strap, Wnt5b, Atp6v1f, Lrrc41, Rps6ka2, Grin2b, Mtr, Rgs8, Wnt7a, Plekhg6, Trim27, Nras, ENSRNOG00000066475, Cyp26a1, Pip5k1c, Taar1, Gnrhr, Pde4c, Rhobtb2, Ap2s1, Daam1, Myh9, Tgfbr1, Psmb5, Fzd7,
Ocrl, Ankrd26, H2ab2, Grin1, Rdh13, Pak4, Prkar1b, Cx3cr1, Dhrs4, Rhobtb3, Pde6d, Dock11, Stat5b, Arhgap9, Plcb3, Gdnf, Noxa1, Spopl, Tas2r118, Stradb, Wwtr1, Pde4a, Sp1, S1pr3, Srms,
Srgap2, Fam13a, Actg1, Arhgef19, Adam10, Lhb, Taar9, Prkcg, Nmu, Tacr2, Ahctf1, Ltbp3, Rbl1, Kif2c, Bmpr2, Prlh, Il6st, Psap, Tlr9, Nup43, Arrb1, Rapgef3, H2ax, Lamtor4, Rasgrp2,
Crh, Fpr2, Rgs14, Numb, Dock4, Prex2, Rdh7, Ptpn12, Aldh1a2, Ube2d3, Vcl, Madd, Ngfr, Csnk1a1, Msi2, Syvn1, Brap, Gnb2, Il6, Rspo4, Prkag1, Rps27, Hrh4, Gng10-ps1, F2,
Itgb5, Pik3r4, Birc3, Dvl1, Nf1, Pebp1, Mc3r, Rbbp6, Pip4k2b, Hecw1, Rab4b, Cited1, Hhat, Tas2r139, Cxcl11, Klc3, Cer1, Cenph, Fntb, Gng5, C3, Taar5, Wnt2b, Gna11, Ccr5,
Cdh5, Acvr1b, Tnf, Psenen, Pdk1, Arhgap22, Hist1h2bo, Alkal1, Drd4, Csnk2a2, Dlg4, Mapkapk2, Ap2b1, Htr2b, Pdgfb, Rragb, Ghrl, Ppp1ca, Rac2, Gnai1, P2ry4, Stom, Adra1b, AC109542.1, Ppp1r1b,
Chrm3, Gng8, Psmc1, Ccr6, Camk2b, Rbbp7, Galr2, Gpsm1, Shc1, Cilp, Vcp, Plcb1, Gpnmb, Ankle2, Cav2, Chd3, Amigo2, Ackr4, Gpha2, Rap1a, Spata13, Cyld, Uts2, Ptger4, Erbb4,
Usp4, Dync1h1, Nckap1l, Atp6v0e1, Cdkn1b, Ckap5, Vav1, Fzd2, Aurkb, Map3k7, Fgf3, Anln, Abi2, Cckar, Ret, Atp6v0c, Sos1, Ppp3cb, Sgo1, Rptor, Tgfbr2, Pmch, Pou2f1, Rgs17, Ptpn3,
Gnaq, Dkk4, Rasgrp1, Psmd2, Rxfp1, App, Dync1li2, Nup98, Nlk, Vipr2, Dtx1, Ksr2, Wasf2, Ppp2r1b, Gipc1, Prkcd, Wnt9b, Dlg3, Faslg, Dnmbp, Arhgap24, Npb, Bmp2, Trip10, Ift122,
Spred1, Pth2, Ppp2r5e, Srrm1, Rgs9, Smpd2, Ntrk1, H4c1, Leo1, Itpr1, Avpr2, Cdc42ep1, Rictor, Tgif2, Pard6a, Zap70, Gnat2, Rgs4, Hdac3, Rhobtb1, Aldh3a2, Fgf18, Adrb2, Adora2b, Maco1,
Cbl, Sstr3, Ackr3, Mcf2, Rtkn, Prickle1, Csnk2a1, Ptgdrl, Gnao1, Sucnr1, ENSRNOG00000062927, Rdh11, Wdr83, Cep97, H2bc27, Mib2, Dld, Il6r, Ncoa1, Fgd4, Cftr, Sack1a, Xpo1, Gtf2a2, Prkg2,
Eps15l1, Atp1b4, Esr2, Map2k1, Arhgap11a, Rragd, Spry1, Tax1bp3, Hnrnpc, Grm8, Adcy1, Ppp1r14a, Kif5a, Adcy2, Myh10, Myo9b, Cxcr3, Psmc5, Lats2, Ccnt2, Arhgdia, Pin1, Scube2, Htr5a, F2rl2,
Atp6v1h, Gatad2a, Htr1d, Cyfip1, Actn1, Mtmr4, Npy, Arfgap3, Ptpn6, S1pr5, Tln1, Syde2, Farp2, Npy5r, Pld2, Zfp217, Rhov, Memo1, Grem2, Arpc2, Pde2a, Jun, Gng11, Vps29, Rgs20,
Cul3, Insr, Sh3kbp1, Psmd3, Phip, Taar2, Nfkbia, Cnksr2, Pdhx, Map3k11, Rapgef1, Gal, Lrig1, Mapk8, Atp6v0d2, Znrf3, Erbb3, Fgb, Rbm39, Nox1, Lpar3, Il3ra, Mmp2, Usp7, Raf1,
Ptpn2, Grm3, Stat6, Ckap4, Shc3, Golga3, Tas2r108, Htr1f, Tacr3, Chek1, Pip5k1b, Fzd1, Nup133, Mst1r, Otud3, Rspo1, Smurf2, Penk, Acvrl1, Kras, Ffar1, Stk3, Stk4, Pde4d, Ikbkb,
Arhgap23, Trak2, Nsl1, Stk38, Il2, Lgr5, Gpr18, Dhrs9, Ubc, Stat5a, Vip, Ngf, Oprd1, Pomc, Sgo2, Wls, Rgs1, Agtr2, Cenpa, Zranb1, Arhgdib, Gnas, Pdk3, Ror1, Wnt8a,
Atf2, Ranbp9, Sema4f, Npffr2, Polr2f, Vangl2, Polr2j, Cul1, Rgs21, Rgs16, Tjp2, Opn3, Fgf2, Cnksr1, Fgfbp1, Cma1, Pard3, Bdkrb1, Egr2, Adrb1, Flrt3, Cxcl6, Ppard, Nedd8, Ltk,
Artn, Kif14, Arhgap5, Trak1, ENSRNOG00000066901, Pdha1, Fgfrl1, Rab4a, Sh3gl3, Arhgap44, Furin, Amhr2, Mras, Fos, Vav3, Atp6v1b1, Fmnl2, Stam, Mark3, Sfn, Sptbn2, Hcrtr1, Fgf4, Mag, Cdk8,
Aldh8a1, Gmip, Erbb2, Psmd11, Smurf1, Tyk2, Cenpe, Fgf8, Pak6, Rdh10, Fam135a, Tax1bp1, Vegfb, Klc4, Vegfa, Pik3c3, Plg, Basp1, Rapgef4, Npsr1, Ffar4, Ptpru, Opn5, Ctnnb1, Stap2,
Cdk9, Stx5, Rasgef1a, Prkar2b, Strn, Ncf2, Ccrl2, Csnk2b, Senp1, Psmb4, Ncor2, Cd86, Gga3, Fkbp5, Pik3r6, Acvr2a, Pdgfd, Itga8, Tmod3, Ccl27, Mis12, Prkaca, Scai, Ptpn11, Cnr2,
Drd2, Src, Kdm4c, F2rl1, Map2k2, Cct2, Insl3, Arhgap17, Bambi, Paqr3, Faf2, Grap2, Ngef, Gpr35, Rnf20, Pdhb, Prkcz, Nrip1, Tas2r138, Rhpn2, Mtor, Knl1, Fgf9, Flt3, Mfn2,
Sptan1, Ska2l1, Ptprj, Kiss1, Bcap31, Mospd2, Tnfrsf10b, Nrg2, Rragc, Ttc21b, Net1, Plppr4, Frat1, Arf6, Clasp1, Tbk1, Adcy3, Pyy, Ntsr2, Atp6v0b, Casr, Spint1, Picalm, Pik3ap1, Tas2r136,
Crhr1, Prlhr, Frs2, Tas2r137, Iapp, Ccnc, Pdgfra, Arhgap45, Tas2r126, Jak1, Ncam1, Hsp90ab1, Hhip, Gli1, Dlg1, Fgg, Foxo3, Gab2, Rps27a, Ccl11, Arhgef10l, Pdk2, Polr2e, Rpgrip1l, Cxcl1,
Plcg1, Klc2, Fn1, Tns4, Ap2m1, Pde1a, Lrp5, Hint2, Dynll1, Gatad2b, Srgap1, Psmd7, Abhd17b, Gpr161, Cenpq, Wnt1, Tjp1, Itgb6, Cdc25c, Gpr68, H2ac4, Drd5, Prex1, Ksr1, Ptk6,
Ncoa2, Cenpf, Wwc1, Nipsnap2, H2bc1, Cdc42ep2, Wipf1, Khdrbs2, Abhd17a, Arhgap21, Whamm, Ppp2cb, Septin7, Npy1r, Dync1i2, Tas2r120, Cd28, Ccl21, Sox7, Rasa4, Tas2r140, Cxcl12, Anxa1, Cyp26c1, Itsn1,
Wasf3, Dkk2, Gsk3b, Ntrk3, Pik3cb, Ptch1, Aldh1a1, Nos3, Pdk4, Traf1, Htr2a, Stbd1, Fgf1, Smad6, Fgfr2, Vhl, Pcsk6, Ccr10, Mapk7, Grin2d, Fmnl1, Tek, Myl6, Socs3, Rln3,
Sack1d, Smad5, Gps1, Gng3, Gli3, Cdc37, Calcr, Kdm4b, Rgl2, Cxcr5, Rps6kb2, Ift57, Inha, Abi1, Myl12b, Rhob, Tpm4, Arhgap12, Taar8a, Hcar2, Arhgap29, Arhgap25, Casp2, Myo19, Psma6,
Tas1r3, Cga, Psma1, Bmpr1a, Fshb, Fgf5, Hcar1, Abr, Dtx2, Ppp2r5c, Itgb3, Rgl1, Pde6a, Atp6v1c1, Sh3gl1, Htr7, Alkal2, Ptgir, Pfn1, Wipf3, Cltc, Plppr3, Dtx4, Fgd3, Nphp4,
Gip, Psmc4, Gpr37l1, Ptpra, Mchr1, Rrh, Myo6, Aph1a, Nmur1, Ccl1, Lyn, Atp6ap1, Pdgfc, Ptges3, Dzip1, Bcl2l1, Fgf19, Foxo6, Vrk2, Lingo1, H2az2, Arhgap40, Gnb5, Ier3, Adcy5,
Ctbp1, Pgf, Snw1, Arhgef2, Twf1, Bltp3b, Ccdc88a, Ltb4r2, Rxfp2, Snap23, F11r, Ulk3, Skp1, Smad2, Tas1r2, Gli2, Igf2, Klc1, Ndufs3, Fuz, Mapk4, Arhgap8, Strada, Timp2, Wnt10b,
Spop, Bdkrb2, Lhcgr, Tcf7l1, Pspn, Tcf7, Adm2, Prr5, Zfyve9, Cyp26b1, Plxnb1, Pafah1b1, Garre1, Psmb2, Myh14, Samm50, Edn3, Ucn, Nln, Mad2l1, Stk10, Lats1, Ghsr, Hebp1, Dusp3,
Wnt11, Prkar2a, Cdc42ep3, Rraga, Ptn, Spred3, Tab2, Avp, Prmt1, Grb2, Ywhah, Notch3, Psmb6l1, Galr3, Crkl, Grk5, Fabp5, Arhgap27, Kremen1, Dock10, Sctr, Dok1, Rhoj, Fshr, Nmur2,
Alk, Pmepa1, Tas2r131, Adam17, Spdl1, Vipr1, H2ac10, Tgif1, Ucn3, Racgap1, Oprl1, Rps6ka1, Rab7a, Fam13b, Col4a2, Atp6v1d, Htr1b, Mapkap1, Lpar2, Atp6v1g1, Ppp1cc, Dusp6, Dgkd, Psmc6, Pygo2,
Csf2rb, S100a9, Add3, Elf3, Plppr2, Myl9, Klhl12, Sowahc, Adra1a, Kit, Dynll2, Nrtn, Tfdp1, Gpr39, Maf1, Muc13, Rara, Filip1, Arhgef9, Nms, Bcl9, Thbs4, Pik3cg, Ccp110, Fgf7,
Sh2b2, Vapb, Megf6, Pik3r5, Smad1, Atp6v0d1, Psmd13, Il2rb, Dgkb, Kbtbd7, Col4a4, Flot2, Mtmr1, Itpr2, Prkag3, Fgfr1, Nab2, Aldh1a3, Cdk2, Trat1, Slc1a5, Dock3, Nedd4, Jag2, Mapre1,
Arhgap18, Pcdh7, Ppp3ca, Ptger3, Ercc6l, Lef1, Mtx1, Vim, Psma5, Incenp, Arhgap35, Golga7, Grap, Pde6g, Osbpl11, Mgll, Itga2, Ctnnbip1, Hrh3, Nck2, Cenpm, Fkbp4, Cybb, Tns3, Wwp2,
Lama4, Plekhg2

Pathway: Signaling Pathways
Identifier: 10183863
